Disease: Alsahan-Harris syndrome
Species: Rattus norvegicus
Database: Rat Genome Database disease ontology annotations
Description: A ciliopathy characterized by severe brain defects, including holoprosencephaly and anencephaly, ocular defects including microphthalmia/anophthalmia and cyclopia that has material basis in homozygous or compound heterozygous mutation in the TBC1D32 gene on chromosome 6q22.
Identifier: DOID:0070787
Synonyms: ALHAS
Parent terms: is a autosomal recessive disease; is a ciliopathy
Evidence codes: ISO sequence orthology

Genes annotated directly (1):
- Tbc1d32 (TBC1 domain family, member 32): ISO from ClinVar; ISO from OMIM
